Organism: Homo sapiens
Source: ChEA3 tissue library, lung
Content: genes co-expressed with the factor in samples of this tissue

Co-expressed genes (300):
FAM153CP, IZUMO1, C12orf43, PTGR2, RP11-23E10.4, CELP, RP11-648O15.1, GNAI3, FADS6, TCEAL3, AC004953.1, LYRM2, CTC-539A10.7, RP11-203F10.6, SPATS2, RP11-367G18.2, BTBD10P1, CTC-425K20.1, DYNLL1P7, RPL21P42, FMC1, AC073065.3, THAP3, RPS15AP11, LRRD1,
RPL21P66, OLAH, IZUMO2, HVCN1, CTD-3214H19.12, CTD-2550O8.5, ZDHHC24, CLIC4P1, ZNF616, ZNF350, HACE1, PPEF1, RCL1, CASQ1, SREK1IP1, RPL21P126, NUFIP1P1, RWDD4P1, GEMIN6, RP11-804M7.1, AC013399.3, USP48, IRAK1BP1, C5AR2, NACC2,
ZNF490, RNF157, DNAJC16, TIMM23B, RP1-99E18.2, GRIK4, INSYN1, RP11-390M11.1, EIF2AK2, ZNF461, UNGP1, RP11-737O24.3, SLC4A8, IPO7P2, C8orf76, SLC25A30, PLEKHD1, MYL10, ZNF716, PRXL2C, AC013474.4, DPH1, HOGA1, ATF4P3, DAND5,
CNOT10, KLHL26, LRWD1, RPL21P67, NPM1P27, IFT20, USP9YP3, RFX4, RP11-339B9.1, ATP5MF, GPR82, ZNF200, FBXO43, TUBB2BP1, MMP24OS, ACBD7, RPL32P3, ZSCAN12, MRPL47, GTF2IP7, CNBD2, FHIT, CCDC158, HSP90AB7P, SLC35G5,
RGS22, CMB9-22P13.1, RPAIN, IL12RB1, OTUD6A, LIAS, ACYP2, ELMOD3, SUN3, TMEM191C, UTP23, ZNF219, ASZ1, CFHR1, MTND4P30, ZNF876P, SCNM1, NDUFAF8, CNOT4, DUSP28, SHCBP1L, RP11-58E21.1, MYCBPAP, RP11-492M23.2, AL354828.1,
CYP8B1, ZNF234, MTCO1P11, ACTR3, SMIM8, TRMT10B, COL9A1, ZNF814, KCNG4, ZSCAN22, CATSPER2, FTH1P4, MYH3, PCDHA9, RDH5, RNF222, UFC1, FAM161A, ARSG, EIF1AX, AUNIP, RP11-461G12.2, CRIPTO, ARSK, ZNF567,
SAMD10, ACAN, C2orf81, ZBTB35, MTND2P12, MICOS10, SCIMP, NPY6RP, CTD-2521M24.4, P2RX3, SVOP, LA16C-431H6.6, AC005154.7, KCNA7, FTLP10, TMEM116, SNRNP35, RP13-130D24.1, LRRC19, EGFL8, CFAP184, LHFPL5, PPA2, ZNF850, AARD,
MRPS31P5, MYL12A, ZNF99, ASB18, RPL15P3, ANKRD11, RP11-506B6.7, NME6, ZNF250, SERF1A, ZNF20, LEP, CCDC150, LPO, SPC24, IPO5P1, AC110926.4, HINFP, ZNF674, UEVLD, ZDHHC14, SNX22, DPH6, LBHD1, HAP1,
DNAJB7, ZNF7, C19orf44, MTRF1, TFB1M, MTO1, CLNK, ZNF101, FAAP24, RP11-551L14.4, GUSBP5, LYRM4, SYT5, PLA2G2C, SLC36A3, CEP135, THOC5, ABHD1, GLB1L3, FAIM, PCDH11X, ELP2, DENND2C, NMUR1, MRPS22,
PDLIM4, PIGH, BSND, TARM1, ART3, RDH13, FAM74A4, BDH1, ZNF599, ZNF713, ZNF526, PGA3, C19orf47, PNLIPRP1, CHURC1-FNTB, HOOK2, CIMIP5, SLC25A45, COPS7B, IMMP1L, MRI1, ZNF8, DOCK8-AS1, ZNF620, ASPSCR1,
RPL7P13, KLK2, LRCH3, ZNF610, AC025335.1, RP11-294O2.1, RP11-226E21.4, HDIP1, CHEK2, MAP3K15, TESMIN, CFAP107, C19orf25, PAFAH1B3, RP11-176H8.1, NAP1L6P, GRM7, DISP2, MSANTD1, CTD-2090I13.3, TERF2, CYP2B6, PXMP4, RP11-44D5.1, CATSPERG,
SNUPN, RP11-680E19.1, ZNF595, B3GALT1, CFAP68, ABHD18, TMEM17, CTD-2301A4.3, SLC52A1, HOXB5, NARF, OPRD1, C17orf75, MED18, PRRT3, NLRP8, MPLKIP, PAAF1, SERPINA10, RHBDL2, RP11-486A14.1, SETD4, RASGRP3, CTD-2206N4.4, RPL21P119

Transcription factor: ZNF684 (zinc finger protein 684)
